lymphoid progenitor cell differentiation
Homo sapiens, Harmonizome dataset GO Biological Process Annotations 2023

The process in which a precursor cell type acquires the specialized features of a lymphoid progenitor cell. Lymphoid progenitor cells include progenitor cells for any of the lymphoid lineages. (Gene Ontology, GO_0002320)

Link: http://amigo.geneontology.org/amigo/term/GO_0002320
Set type: biological process
Association: gene-biological process associations from curated gene annotations
Measurement: association by literature curation

Genes (7):
BATF, BMP4, FLT3, LIG4, SHH, SOX4, SPI1
